deafness-dystonia-optic neuronopathy syndrome
Saccharomyces cerevisiae S288C, Alliance of Genome Resources disease annotations

A mitochondrial metabolism disease that is characterized by hearing loss that begins early in life, problems with movement, impaired vision, and behavior problems, and has material basis in mutations in the TIMM8A gene resulting in abnormal protein transport within the mitochondria.

Identifier: DOID:0050757
Synonyms: DDP; DDS; deafness (DFN-1) dystonia, mental deficiency and blindness; deafness-dystonia-optic atrophy syndrome; deafness dystonia syndrome; Jensen syndrome
Parent terms: is a cortical deafness; is a intellectual disability; is a dementia; is a syndrome; is a dystonia; is a optic atrophy; is a mitochondrial metabolism disease; is a Deaf-Blind Disorders
Evidence codes: IEA electronic annotation; ISS sequence or structural similarity

Associated genes (2):
- TIM13 (protein translocase subunit TIM13): implicated, ISS based on TIMM13 (Hsa) PMID:11489896; ISS based on TIMM13 (Hsa) PMID:11956200
- TIM8 (protein transporter TIM8): implicated via orthology, IEA based on TIMM8A (Hsa), Timm8a1 (Mmu), ddp-1 (Cel) | implicated, ISS based on TIMM8A (Hsa) PMID:11489896; ISS based on TIMM8A (Hsa) PMID:11956200
